Phenotype: decreased body fat mass
Species: Mus musculus
Database: Mouse Genome Informatics, Mammalian Phenotype annotations of single-gene genotypes
Description: decreased physical bulk or volume of fat in the whole body
Identifier: MP:0014143
Parent terms: is a abnormal body fat mass

Genes whose perturbation gives this phenotype (53):
- mpc185H: mpc185H/mpc185H PMID:27534441
- Chd7 (chromodomain helicase DNA binding protein 7): Chd7<Whi>/Chd7<+> PMID:36232804
- Kmt2d (lysine (K)-specific methyltransferase 2D): Kmt2d<Gt(RRT024)Byg>/Kmt2d<+> PMID:25346535
- mpc290H: mpc290H/mpc290H PMID:27534441
- C1qtnf1 (C1q and tumor necrosis factor related protein 1): C1qtnf1<tm1Lex>/C1qtnf1<tm1Lex> PMID:27555298
- Lpar1 (lysophosphatidic acid receptor 1): Lpar1<mpc125H>/Lpar1<mpc125H> PMID:27534441
- Gcgr (glucagon receptor): Gcgr<em2Smoc>/Gcgr<em2Smoc> PMID:32677665
- mpc286H: mpc286H/mpc286H PMID:27534441
- Ogt (O-linked N-acetylglucosamine (GlcNAc) transferase (UDP-N-acetylglucosamine:polypeptide-N-acetylglucosaminyl transferase)): Ogt<em1Dvaa>/Y PMID:38566589
- Fbn1 (fibrillin 1): Fbn1<em1Chop>/Fbn1<+> PMID:29106398
- Tg (thyroglobulin): Tg<m3Btlr>/Tg<m3Btlr>
- Apol6 (apolipoprotein L 6): Apol6<em1Hsul>/Apol6<em1Hsul> PMID:38167864
- Slc16a13 (solute carrier family 16 (monocarboxylic acid transporters), member 13): Slc16a13<em1Tac>/Slc16a13<em1Tac> PMID:34211098
- Rps9 (ribosomal protein S9): Rps9<tm1.1Geno>/Rps9<tm1.1Geno> PMID:35235349
- Qrfp (pyroglutamylated RFamide peptide): Qrfp<tm1Stak>/Qrfp<tm1Stak> PMID:27835635
- Lypd3 (Ly6/Plaur domain containing 3): Lypd3<tm1(KOMP)Vlcg>/Lypd3<tm1(KOMP)Vlcg> PMID:27169360
- Ppargc1a (peroxisome proliferative activated receptor, gamma, coactivator 1 alpha): Ppargc1a<tm1Aztc>/Ppargc1a<tm1Aztc>
- Nr2c2 (nuclear receptor subfamily 2, group C, member 2): Nr2c2<tm1Amj>/Nr2c2<tm1Amj> PMID:20864514
- Abhd6 (abhydrolase domain containing 6): Abhd6<tm1a(EUCOMM)Hmgu>/Abhd6<tm1a(EUCOMM)Hmgu> PMID:26997277
- Mldhr: Mldhr<em1Zhgn>/Mldhr<em1Zhgn> PMID:33406399
- mpc81H: mpc81H/mpc81H PMID:27534441
- Tchp (trichoplein, keratin filament binding): Tchp<tm1Inag>/Tchp<tm1Inag> PMID:33691104
- Lpin1 (lipin 1): Lpin1<fld-2J>/Lpin1<fld-2J> PMID:11138012
- Usp20 (ubiquitin specific peptidase 20): Usp20<em1Cya>/Usp20<em1Cya> PMID:33177714
- Sh3pxd2b (SH3 and PX domains 2B): Sh3pxd2b<tm1.1Arte>/Sh3pxd2b<tm1.1Arte> PMID:27711054
- Htr2c (5-hydroxytryptamine (serotonin) receptor 2C): Htr2c<tm1Knk>/Y PMID:19036977
- Traf2 (TNF receptor-associated factor 2): Traf2<tm1Mak>/Traf2<tm1Mak> PMID:9390694
- Arv1 (ARV1 homolog, fatty acid homeostasis modulator): Arv1<tm1.2Radr>/Arv1<tm1.2Radr> PMID:26479315; Arv1<tm1.2Geno>/Arv1<tm1.2Geno> PMID:29491146
- mpc119H: mpc119H/mpc119H PMID:27534441
- Wars2 (tryptophanyl tRNA synthetase 2 (mitochondrial)): Wars2<mpc151H>/Wars2<mpc151H> PMID:27534441
- C1qtnf2 (C1q and tumor necrosis factor related protein 2): C1qtnf2<tm1Lex>/C1qtnf2<tm1Lex> PMID:31439668
- G0s2 (G0/G1 switch gene 2): G0s2<tm1Jgte>/G0s2<tm1Jgte> PMID:25381555
- Hvf: Hvf/Hvf<+> PMID:30283900
- Dennd5b (DENN domain containing 5B): Dennd5b<em1Smgo>/Dennd5b<em1Smgo> PMID:30837651
- Mtarc2 (mitochondrial amidoxime reducing component 2): Mtarc2<tm1.1Vlcg>/Mtarc2<tm1.1Vlcg> PMID:38437227
- Pparg (peroxisome proliferator activated receptor gamma): Pparg<tm1Lja>/Pparg<+> PMID:15716267
- Creb3 (cAMP responsive element binding protein 3): Creb3<Gt1Mbac>/Creb3<+> PMID:35637262
- Scube3 (signal peptide, CUB domain, EGF-like 3): Scube3<m1Mhda>/Scube3<m1Mhda> PMID:27815347
- Ins2 (insulin II): Ins2<Akita>/? PMID:17911348
- Cnot3 (CCR4-NOT transcription complex, subunit 3): Cnot3<tm1.1Tya>/Cnot3<+> PMID:21897366
- Zbtb22 (zinc finger and BTB domain containing 22): Zbtb22<em1Yga>/Zbtb22<em1Yga> PMID:37154299
- Tbl1xr1 (Tbl1x/y related 1): Tbl1xr1<em2H>/Tbl1xr1<em2H> PMID:35416977
- Dmd (dystrophin, muscular dystrophy): Dmd<mdx>/Y PMID:21893021; Dmd<mdx-5Cv>/Y PMID:21893021; Dmd<em1Wehi>/Y PMID:38602028
- Mir92b (microRNA 92b): Mir92b<em22Gpt>/Mir92b<em22Gpt> PMID:37985354
- Ppp1r3g (protein phosphatase 1, regulatory subunit 3G): Ppp1r3g<tm1Nju>/Ppp1r3g<tm1Nju> PMID:27815211
- Mpzl3 (myelin protein zero-like 3): Mpzl3<tm1Tacz>/Mpzl3<tm1Tacz> PMID:23715724
- Lncpint (long non-protein coding RNA, Trp53 induced transcript): Lncpint<tm1Vlcg>/Lncpint<tm1Vlcg> PMID:25909911; Lncpint<tm1Vlcg>/Lncpint<+> PMID:25909911
- Tmem68 (transmembrane protein 68): Tmem68<tm1a(EUCOMM)Wtsi>/Tmem68<tm1a(EUCOMM)Wtsi> PMID:37648867
- Notum (notum palmitoleoyl-protein carboxylesterase): Notum<Gt(OST172035)Lex>/Notum<Gt(OST172035)Lex> PMID:30622831
- Foxa3 (forkhead box A3): Foxa3<tm1Khk>/Foxa3<tm1Khk> PMID:25225406
- Stim1 (stromal interaction molecule 1): Stim1<tm3Ics>/Stim1<+> PMID:30576443
- mpc184H: mpc184H/mpc184H PMID:27534441
- Herc2 (HECT and RLD domain containing E3 ubiquitin protein ligase 2): Herc2<mpc178H>/Herc2<mpc178H> PMID:27534441
